# USF1

Organism: Homo sapiens
Source: Harmonizome dataset MotifMap Predicted Transcription Factor Targets
Set type: transcription factor
Association: target gene-transcription factor associations predicted using known transcription factor binding site motifs
Measurement: association by computational motif search

upstream transcription factor 1. This gene encodes a member of the basic helix-loop-helix leucine zipper family, and can function as a cellular transcription factor. The encoded protein can activate transcription through pyrimidine-rich initiator (Inr) elements and E-box motifs. This gene has been linked to familial combined hyperlipidemia (FCHL). Alternative splicing of this gene results in multiple transcript variants. A related pseudogene has been defined on chromosome 21. [provided by RefSeq, Feb 2013] (NCBI Entrez Gene Database, 7391)

Genes (187):
AATF, ACTN1, ADAM33, ADAM8, ADNP2, AGTRAP, AKAP12, ALDH3A2, ALDH3B1, ALDOA, AMDHD2, APEX1, ARFGEF2, ARFIP2, ARHGAP44, ARL2, ARL2-SNX15, ARMC9, ATOH8, ATP2B1-AS1, ATP2B2, ATP5MC1, ATP6V0B, ATP6V0E1, BAX,
BCAS3, BCL11A, BHLHE40, BLOC1S3, BMP2K, BNIP3L, BRD2, BTK, BUB3, C4B_2, CARMN, CDIN1, CDK14, CEP95, CGN, CREBRF, DACT3-AS1, DBP, DCPH1, DHX35, ECE2, EIF3F, EIF3K, EN2, EYA4,
FGF11, FOXD3, FRAS1, FXR1, G6PC3, GK, GLB1L3, GRIA2, HELT, HLX, HMGN2, HMOX1, HOXA-AS3, HOXA11-AS, HOXC12, HOXC13, HSF2, HSPA4, IGSF9, IKZF1, ILF3, INTS5, KANSL1-AS1, KAT5, KCNA2,
KMT5C, L3MBTL1, LMLN, LOC283692, LRFN4, LRRC9, LZTS2, MAEL, MAL2, MAPRE2, MCM8, MGA, MIR196A1, MIR19B1, MIR33A, MIR939, MLX, MORF4L2-AS1, MRPL49, MTDH, MVB12B, MYL12A, MYO9B, NARS1, NET1,
NFASC, NFKBIE, NIT1, NLRC5, NTMT1, OGDH, P4HTM, PA2G4, PCP2, PEAR1, PFAS, PGCKA1, PHF23, PLA2G4A, PLEKHG2, PNLDC1, POP1, PPARGC1B, PPIF, PRPF39, RASGRF2, RHOA, RMC1, RNFT2, RPA1,
RRAGB, SAMD12-AS1, SC5D, SEC11C, SEPTIN2, SHMT2, SIRAL1, SIRT1, SLC16A13, SLC25A31, SLC25A33, SLC25A44, SLC26A2, SLC31A2, SLC35E3, SLC39A10, SNAP29, SNORA68, SNORD105B, SNRNP48, SNRPA, SOCS5, STAG3, STK31, STK4,
STT3B, SYNGAP1, TAF4B, TAF6L, TAPBP, TATDN2, TBCB, TBX6, TCERG1, TEF, TJP3, TLL1, TMEM132E, TMEM134, TOP1, TSR2, TUBB, U2AF2, U2SURP, UBN1, UBXN1, UNC119, UNC5A, UNKL, UTP20,
UTP4, VPS16, WDR17, WEE1, YPEL5, ZC2HC1C, ZFP91, ZFP91-CNTF, ZNF292, ZNF503-AS2, ZNF653, ZRANB2-DT
